# positive regulation of monocyte chemotaxis

Organism: Macaca mulatta
Source: Gene Ontology annotations
Aspect: biological process
Evidence codes: IBA biological aspect of ancestor; IEA electronic annotation; ISS sequence or structural similarity

Any process that increases the frequency, rate, or extent of monocyte chemotaxis.

Genes annotated directly (5):
- A0A5F7ZLK6: involved in, IBA; IEA
- AIF1 (allograft inflammatory factor 1): involved in, IEA; ISS
- CCR1 (C-C motif chemokine receptor 1): involved in, IEA; ISS
- CCR2 (C-C motif chemokine receptor 2): involved in, IEA; ISS
- CXCL17 (C-X-C motif chemokine ligand 17): involved in, IBA; IEA

Genes annotated directly: involved in, IEA (11):
- ANO6 (anoctamin 6)
- CCL1 (C-C motif chemokine ligand 1)
- CCL5 (C-C motif chemokine ligand 5)
- CREB3 (cAMP responsive element binding protein 3)
- CX3CR1 (C-X3-C motif chemokine receptor 1)
- CXCL10 (C-X-C motif chemokine ligand 10)
- FPR2 (formyl peptide receptor 2)
- LGMN (legumain)
- MOSPD2 (motile sperm domain containing 2)
- PLA2G7 (phospholipase A2 group VII)
- SERPINE1 (serpin family E member 1)

Identifier: GO:0090026
Parent terms: is a positive regulation of leukocyte chemotaxis; is a positive regulation of mononuclear cell migration; is a regulation of monocyte chemotaxis
Regulates: positively regulates monocyte chemotaxis
